Organism: Homo sapiens
Source: DISEASES (Jensen lab), knowledge channel; confidence from 1 to 5

Genes annotated directly (2):
- ABCC6 (ATP binding cassette subfamily C member 6): confidence 5, MedlinePlus
- ENPP1 (ectonucleotide pyrophosphatase/phosphodiesterase 1): confidence 5, MedlinePlus

Term: arterial calcification of infancy
A vascular disease that is characterized by generalized calcification of the arterial internal elastic lamina, leading to rupture of the lamina and occlusive changes in the tunica intima with stenosis and decreased elasticity of the vessel wall.
Identifier: DOID:0050644
Synonyms: GACI; generalized arterial calcification in infancy; generalized arterial calcification, of infancy; idiopathic infantile arterial calcification; IIAC; infantile arteriosclerosis
Parent terms: is a artery disease; is a Vascular Calcification
